Organism: Saccharomyces cerevisiae S288C
Source: Gene Ontology annotations
Aspect: biological process
Evidence codes: IEA electronic annotation; IMP mutant phenotype

Genes annotated directly (1):
- MAE1 (malate dehydrogenase (oxaloacetate-decarboxylating)): involved in, IMP PMID:9603875

Genes annotated directly: involved in, IEA (22):
AAT1, AAT2, ARG3, ASP1, ASP3-1, ASP3-2, ASP3-3, ASP3-4, CHA1, GDH1, GDH2, GDH3, GLY1, HOM2, HOM6, ILV1, IRC7, MET17, PHA2, SRY1, THR4, URA2

Further genes annotated to more specific terms (189):
AAN1, ABZ1, ADH1, ADH2, ADH3, ADH4, ADH5, ADI1, AGX1, AIM10, ALA1, ALD2, ALD3, ALT1, ARC1, ARG1, ARG2, ARG4, ARG56, ARG7, ARG8, ARO1, ARO10, ARO2, ARO3,
ARO4, ARO7, ARO8, ARO80, ARO9, ASN1, ASN2, BAT1, BAT2, BNA1, BNA2, BNA3, BNA4, BNA5, BNA6, BNA7, CAR1, CAR2, CDC60, CHA4, CPA1, CPA2, CRS1, CYS3, CYS4,
DED81, DIA4, DPS1, DSD1, EHD3, FMS1, FRS1, FRS2, GAD1, GCV1, GCV2, GCV3, GLN1, GLN4, GLT1, GRS1, GRS2, GTF1, GUS1, HER2, HIS1, HIS2, HIS3, HIS4, HIS5,
HIS6, HIS7, HOM3, HPA3, HSU1, HTS1, IDH1, IDH2, IDP1, IDP2, IDP3, ILS1, ILV2, ILV3, ILV5, ILV6, ISM1, KRS1, LAP3, LEU1, LEU2, LEU4, LEU9, LPD1, LYS1,
LYS12, LYS2, LYS20, LYS21, LYS4, LYS5, LYS9, MCY1, MDE1, MES1, MET12, MET13, MET2, MET22, MET6, MET7, MEU1, MMF1, MRI1, MSD1, MSE1, MSF1, MSK1, MSM1, MSR1,
MST1, MSW1, MSY1, NAM2, NMA1, NMA2, ORT1, PDC1, PDC5, PDC6, PET112, PRO1, PRO2, PRO3, PUT1, PUT2, PYC1, PYC2, QNS1, RPN11, SAH1, SAM1, SAM2, SAM4, SDL1,
SER1, SER2, SER3, SER33, SES1, SFA1, SHM1, SHM2, SLM5, SNO1, SNZ1, SPE2, SPE3, SPE4, STR2, STR3, THI3, THR1, THS1, TRP1, TRP2, TRP3, TRP4, TRP5, TYR1,
TYS1, UGA1, UGA2, UTR4, VAS1, WRS1, YDR341C, YHR020W, YHR033W, YHR112C, YML082W, YMR209C, YNL040W, YNL092W

GO term: amino acid metabolic process
The chemical reactions and pathways involving amino acids, carboxylic acids containing one or more amino groups.
Identifier: GO:0006520
Synonyms: cellular amino acid metabolic process; cellular amino acid metabolism
Parent terms: is a primary metabolic process
Child terms with annotated genes: arginine metabolic process (16); aspartate metabolic process (4); glutamate metabolic process (17); amino acid biosynthetic process (110); amino acid catabolic process (62); aromatic amino acid metabolic process (43); branched-chain amino acid metabolic process (26); carnosine metabolic process (2); amino acid activation (41); proteinogenic amino acid metabolic process (153); non-proteinogenic amino acid metabolic process (41)
